alpha9-beta1 integrin-vascular cell adhesion molecule-1 complex
Canis lupus familiaris, Gene Ontology annotations

A protein complex that consists of an alpha9-beta1 integrin complex bound to vascular cell adhesion molecule-1.

Identifier: GO:0071065
Parent terms: is a plasma membrane protein complex
Aspect: cellular component
Evidence codes: IBA biological aspect of ancestor

Genes annotated directly (1):
- VCAM1 (vascular cell adhesion molecule 1): part of, IBA
